Organism: Homo sapiens
Source: Human Reference Atlas ASCT+B tables
Organ: large intestine

Gene markers (3):
CD34 PECAM1 CD36

Protein markers (3):
- CD34 (CD34 molecule)
- CD36 (CD36 molecule (CD36 blood group))
- PECAM1 (platelet and endothelial cell adhesion molecule 1)

Cell type: arteriole endothelial cell, large intestine
Located in: vessel
